Gene list: digestion
Species: Homo sapiens
Database: Harmonizome dataset GeneRIF Biological Term Annotations
Description: The whole of the physical, chemical, and biochemical processes carried out by multicellular organisms to break down ingested nutrients into components that may be easily absorbed and directed into metabolism. (Gene Ontology, GO_0007586)
Set type: biological term
Association: gene-biological term associations from literature-supported statements describing functions of genes
Measurement: association by literature curation

Genes (51):
PNLIPRP2 MMP3 FGA IGF1 GPT FGB AGR2 PRNP DYM GHRL DCN AGXT DNASE1L3 CCN2 BPI AMY1A GALE WRN NQO2 CYP2E1 CTNNB1 PLA2G10 GRIA2 COL1A1 XRCC5
ITGAX DPP4 SOD1 IGFBP5 H2AZ1 ACVR1 MBP NHERF1 CCR5 SNCA HBB TGFBR3 MIR21 ADAM12 PPY MGAM ADAM28 DICER1 UMPS ITGB2 ERAP1 PYY LACRT CRYAB PPARA
VIM
